Organism: Danio rerio
Source: Gene Ontology annotations
Aspect: cellular component
Evidence codes: ISS sequence or structural similarity

Genes annotated directly (1):
- rab11fip3 (RAB11 family interacting protein 3 (class II)): located in, ISS

Further genes annotated to more specific terms (26):
- ap2a1 (adaptor related protein complex 2 subunit alpha 1)
- ap2m1a (adaptor related protein complex 2 subunit mu 1a)
- ap2m1b (adaptor related protein complex 2 subunit mu 1b)
- dnm1b (dynamin 1b)
- dnm3a (dynamin 3a)
- inpp5b (inositol polyphosphate-5-phosphatase B)
- mpeg1.2 (macrophage expressed 1, tandem duplicate 2)
- mpeg1.3 (macrophage expressed 1, tandem duplicate 3)
- ocrl (OCRL inositol polyphosphate-5-phosphatase)
- pikfyve (phosphoinositide kinase, FYVE finger containing)
- pip4p1a (phosphatidylinositol-4,5-bisphosphate 4-phosphatase 1a)
- pip4p1b (phosphatidylinositol-4,5-bisphosphate 4-phosphatase 1b)
- pip4p2 (phosphatidylinositol-4,5-bisphosphate 4-phosphatase 2)
- rab11a (RAB11a, member RAS oncogene family)
- rab20 (RAB20, member RAS oncogene family)
- rab31 (RAB31, member RAS oncogene family)
- rab9b (RAB9B, member RAS oncogene family)
- si:dkey-13a21.4 (si:dkey-13a21.4)
- slc15a2 (solute carrier family 15 member 2)
- slc18a3a (solute carrier family 18 member 3a)
- slc18a3b (solute carrier family 18 member 3b)
- slc48a1a (solute carrier family 48 member 1a)
- slc48a1b (solute carrier family 48 member 1b)
- syt7a (synaptotagmin VIIa)
- syt7b (synaptotagmin VIIb)
- vamp7

GO term: endocytic vesicle membrane
The lipid bilayer surrounding an endocytic vesicle.
Identifier: GO:0030666
Parent terms: is a cytoplasmic vesicle membrane; is a bounding membrane of organelle; part of endocytic vesicle
Child terms with annotated genes: clathrin-coated endocytic vesicle membrane (5); phagocytic vesicle membrane (21)
